Gene list: BLVRA
Organism: Homo sapiens
Source: Harmonizome dataset KEA Substrates of Kinases
Set type: kinase
Association: substrate-kinase associations from low-throughput or high-throughput phosphoproteomics data
Measurement: association by data aggregation
biliverdin reductase A. The protein encoded by this gene belongs to the biliverdin reductase family, members of which catalyze the conversion of biliverdin to bilirubin in the presence of NADPH or NADH. Mutations in this gene are associated with hyperbiliverdinemia. Alternatively spliced transcript variants have been found for this gene. [provided by RefSeq, Dec 2011] (NCBI Entrez Gene Database, 644)
Link: http://www.ncbi.nlm.nih.gov/gene/644

Genes (2):
- BLVRA (biliverdin reductase A)
- PRKCB (protein kinase C beta)
